Organism: Mus musculus
Source: miEAA, GO Annotations indirect mature

microRNAs (9):
mmu-miR-99a-5p mmu-miR-100-5p mmu-miR-329-3p mmu-miR-155-5p mmu-miR-5101 mmu-miR-362-3p mmu-miR-223-3p mmu-miR-15a-5p mmu-miR-99b-5p

microRNA set: bone growth (GO:0098868)
